purinergic nucleotide receptor activity (GO:0001614)
Danio rerio, FishEnrichr library GO Molecular Function 2018

Set type: genes annotated to a Gene Ontology molecular function

Genes (16):
p2ry13 p2rx7 p2rx4a p2rx4b p2rx1 p2rx3a p2ry12 nnr LOC793750 p2rx2 gpr34b p2rx8 p2rx5 ptafr p2rx3b gpr171
